Set: Bone marrow_CT2_granulocyte-macrophage progenitor cell
Species: Homo sapiens
Database: Harmonizome dataset HuBMAP ASCT+B Annotations
Link: http://purl.obolibrary.org/obo/CL_0000557
Set type: cell type
Association: gene-cell type associations from curated genetic association studies
Measurement: association by various assays and literature curation

Genes (10):
CD34, FCGR3B, CLEC11A, CD38, AZU1, CD14, MPO, FLT3, NCAM1, CALR
